Set: Charlie M syndrome
Species: Homo sapiens
Database: Enrichr library Rare Diseases GeneRIF Gene Lists
Set type: genes associated with a disease
Resource: https://www.ncbi.nlm.nih.gov/gene/about-generif

Genes (16):
- BASP1 (brain abundant membrane attached signal protein 1)
- CDX2 (caudal type homeobox 2)
- FGF9 (fibroblast growth factor 9)
- GSX1 (GS homeobox 1)
- HOXA1 (homeobox A1)
- HOXB1 (homeobox B1)
- NEUROG1 (neurogenin 1)
- PLXND1 (plexin D1)
- REV3L (REV3 like, DNA directed polymerase zeta catalytic subunit)
- RYR1 (ryanodine receptor 1)
- STAC3 (SH3 and cysteine rich domain 3)
- TUBB3 (tubulin beta 3 class III)
- TUBB6 (tubulin beta 6 class V)
- UGT1A1 (UDP glucuronosyltransferase family 1 member A1)
- UGT1A3 (UDP glucuronosyltransferase family 1 member A3)
- UGT1A7 (UDP glucuronosyltransferase family 1 member A7)
